GO term: fucokinase activity
Species: Canis lupus familiaris
Database: Gene Ontology annotations
Description: Catalysis of the reaction: L-fucose + ATP = beta-L-fucose 1-phosphate + ADP + 2 H+.
Identifier: GO:0050201
Parent terms: is a kinase activity; is a phosphotransferase activity, alcohol group as acceptor
Aspect: molecular function
Evidence codes: IEA electronic annotation

Genes annotated directly (1):
- FCSK (fucose kinase): enables, IEA
